# TBA (M211)

Organism: Homo sapiens
Source: Blood transcription modules (Li and others, 2014)

Genes (11):
ADD3, BMI1, CCNG1, CMPK1, MDFIC, NEK7, PLEKHF2, RAP1B, RNF11, SLC25A46, THAP12
